Organism: Drosophila melanogaster
Source: Alliance of Genome Resources curated wild-type expression

Genes expressed here (1):
- eya (eyes absent): (first instar larval stage, immunohistochemistry) PMID:23010510; (embryonic stage 17, immunohistochemistry) PMID:23010510

Structure: cyst cell of larval testis
One of a pair of somatic cells that envelope each cyst of developing male germline cells in the larva.
Identifier: FBbt:00059184
Parent terms: is a somatic cell of larval testis; part of male larval germline cyst
